# GO0034375 high density lipoprotein particle remodeling

Organism: Homo sapiens
Source: miEAA, miRWalk GO mature

microRNAs (11):
- hsa-miR-1-3p
- hsa-miR-148b-3p
- hsa-miR-185-5p
- hsa-miR-223-3p
- hsa-miR-26b-5p
- hsa-miR-324-5p
- hsa-miR-335-5p
- hsa-miR-615-3p
- hsa-miR-877-3p
- hsa-miR-92a-3p
- hsa-miR-96-5p
